Organism: Caenorhabditis elegans
Source: WormEnrichr library GO Biological Process AutoRIF
Set type: genes linked to the term through PubMed papers that mention both

Genes (70):
akt-1, alkb-8, bli-1, clec-174, col-121, col-178, cpsf-4, cut-3, daf-14, daf-16, daf-2, daf-28, daf-3, daf-5, daf-7, daf-8, din-1, dlk-1, dpy-17, dpy-31, egl-43, elt-2, fil-1, fipp-1, fog-2,
gld-1, gld-2, glh-1, gst-10, gst-4, hbl-1, hlh-30, ins-1, ins-17, ins-18, ins-4, ins-6, ins-7, ist-1, lag-2, lin-3, lin-41, mec-4, mtl-1, nhr-1, nhr-25, nhr-67, nhr-86, octr-1, oxi-1,
pgp-11, pgp-12, pgp-2, pgp-3, pgp-9, pie-1, rpt-6, set-1, set-16, set-2, skn-1, spp-9, sqt-3, ssu-1, sup-26, tra-2, unc-104, unc-3, unc-30, unc-55

Gene set: regulation of gene expression (GO:0010468)
